Organism: Homo sapiens
Source: Harmonizome dataset DisGeNET Gene-Phenotype Associations
Set type: phenotype
Association: gene-phenotype associations curated from genetic association studies
Measurement: genetic association by data aggregation from genome-wide association and other genetic association studies

Genes (593):
ABCA1, ABCB1, ABCC2, ABCC8, ABCG1, ABCG2, ABHD5, ABO, ACACA, ACE, ACOT11, ACOT7, ACP1, ACTB, ACTBL2, ACTG1, ACTG2, ADA, ADAMTS4, ADAMTS5, ADAMTS9, ADCY5, ADCYAP1, ADIPOQ, ADIPOR1,
ADIPOR2, ADK, ADM, ADORA2B, ADRA2A, ADRB1, ADRB3, AFM, AGA, AGER, AGRP, AGT, AGTR1, AHSG, AKT1, ALAD, ALB, AMBP, AMH, ANGPT2, ANGPTL4, ANGPTL8, ANPEP, ANXA1, ANXA2,
AOC3, APCS, APLN, APLNR, APMAP, APOA1, APOA5, APOB, APOC3, AQP9, AR, ARAP1, ARHGEF11, ARID4B, ARNT, ARNT2, ARTN, ASCL1, ATP6AP2, AVP, B2M, B3GAT1, BAX, BCL2, BDNF,
BGLAP, BID, BIN1, BMAL1, BMS1, BNIP3L, C5orf34, CALCRL, CALM1, CAMK1D, CAPN10, CASP3, CASP8, CASR, CAT, CAV1, CCL2, CCN4, CCNG2, CCRL2, CD163, CD209, CD34, CD36, CD44,
CD59, CD68, CD86, CDC123, CDCA5, CDH5, CDK1, CDK4, CDK5R1, CDKAL1, CDKN2A, CDKN2B, CDON, CEACAM8, CETP, CHRM3, CITED2, CLCN2, CLCNKB, CLK1, CLOCK, CLU, CMKLR1, CMKLR2, COBLL1,
COL14A1, COL6A2, CORT, CPA1, CREB1, CRIPTO, CRP, CRY2, CSH1, CSH2, CTF1, CTSB, CX3CR1, CXCL10, CXCL16, CXCL8, CYB5R4, CYBB, CYP19A1, CYP1B1, CYP24A1, CYP2R1, CYP7A1, DAPK3, DCN,
DCX, DDIT3, DGAT1, DGCR8, DICER1, DISP1, DLL1, DPP4, DSPP, DUSP9, E2F1, EBAG9, EBI3, EGF, EGR1, EHMT1, ELF5, ENPP1, ERGIC1, ESM1, ESR1, EZH2, F2R, F3, FABP2,
FABP4, FADS1, FADS3, FAM3B, FASN, FBN1, FBRS, FBXO8, FCN2, FCN3, FETUB, FFAR4, FGB, FGF13, FGF19, FGF2, FGF21, FGF8, FGFR1, FGR, FHL5, FLOT2, FLT1, FN1, FNDC5,
FOLR1, FOLR2, FOXA2, FOXC2, FOXH1, FOXO1, FOXO3, FST, FSTL3, FTO, FUZ, G6PC1, G6PC2, GAD1, GAD2, GAL, GAS1, GATA3, GC, GCFC2, GCG, GCHFR, GCK, GCKR, GDE1,
GDF15, GFAP, GH1, GH2, GHR, GHSR, GIP, GIPR, GJA1, GLI2, GLO1, GLP1R, GLS2, GNAO1, GNAS, GNB3, GOT2, GPT, GPX1, GRB14, GSR, GSTA1, GSTK1, GSTM1, GSTP1,
GSTT1, GYS2, GZMM, HAMP, HDAC2, HDAC4, HESX1, HFE, HHEX, HIF1A, HIF3A, HKDC1, HLA-A, HLA-DQA1, HLA-DQB1, HLA-DQB2, HLA-DRB1, HLA-G, HMG20A, HMGB1, HMGCR, HNF1A, HNF1B, HNF4A, HOXD13,
HP, HPSE2, HRC, HSD11B1, HSD11B2, HSPA4, HSPG2, HTR2A, HTR2B, IAPP, ICAM1, IFNG, IGF1, IGF1R, IGF2, IGF2BP2, IGFBP1, IGFBP2, IGFBP3, IGFBP4, IL10, IL12A, IL15, IL17A, IL18,
IL1B, IL1R1, IL1RN, IL34, IL37, IL38, IL4, IL6, INO80B, INS, INSIG1, INSM2, INSR, IRS1, IRS2, ITGAX, KCNB1, KCNJ11, KCNQ1, KDR, KISS1, KLB, LAT2, LCN2, LCT,
LDHA, LDLR, LEP, LEPR, LGALS1, LGALS13, LGALS14, LHCGR, LIN28A, LINGO2, LIPE, LIPG, LMNA, LNPEP, LOC102723407, LOC105375355, LPIN1, LPL, LUM, LYPD6, LZTR1, MAPK8, MBL2, MC4R, MCAT,
MECP2, MEN1, MEPE, MEST, MET, MFN2, MFSD2A, MGAT1, MGAT2, MGLL, MICA, MIF, MMP8, MMP9, MNAT1, MOK, MS4A3, MSC, MSTN, MT-CO2, MT-ND1, MTHFR, MTNR1A, MTNR1B, MTOR,
MTR, MYD88, NAMPT, NANS, NEUROD1, NFAT5, NFE2L2, NFE2L3, NHS, NKX2-5, NLRP3, NODAL, NOS1, NOS2, NOS3, NOTCH2, NPPB, NR0B1, NR3C1, NRG4, NTN1, NUCB2, OGA, OGG1, OLR1,
OR10A4, OTX2, PAIP1, PAK1, PAPPA, PAPPA2, PAX4, PCK1, PDE6A, PDX1, PECAM1, PER2, PER3, PGF, PGM1, PICALM, PIK3CA, PIK3CB, PIK3CD, PIK3CG, PIKFYVE, PITX3, PLA2G7, PLAC8, PLG,
PLIN1, PLTP, PLXND1, PNPLA2, PNPLA3, POLR2G, POMC, PON1, POTEM, POU5F1, PPARA, PPARD, PPARG, PPARGC1A, PPIA, PRDX2, PRG4, PRKAA1, PRKAA2, PRKAB1, PRL, PRLR, PROK1, PROKR2, PROX1,
PRPF31, PTBP1, PTBP2, PTCH1, PTEN, PTGFRN, PTGS2, PTH, PTK2B, PTPRC, PTPRN, PTX3, QPCT, RAMP3, RAP1A, RARRES2, RBM45, RBP4, REN, RETN, RNLS, ROCK1, ROS1, RPS14, RPS6KB1,
RREB1, RXRA, RXRG, S100A9, SAT1, SCD, SCUBE1, SDHC, SDS, SELE, SELENOP, SERPINA3, SERPINB2, SERPINE1, SFRP4, SFTPB, SFTPC, SH2D1A, SH3PXD2A, SHBG, SHH, SIRT1, SIRT3, SIX3, SLC12A3,
SLC16A11, SLC26A6, SLC27A1, SLC27A2, SLC27A6, SLC29A1, SLC2A1, SLC2A2, SLC2A3, SLC2A4, SLC2A6, SLC2A9, SLC30A10, SLC30A8, SLC6A4, SLC7A1, SLC7A7, SLCO6A1, SMAD2, SOAT1, SOD1, SOD2, SOS1, SOST, SOX2,
SOX3, SPARC, SPX, SREBF1, SREBF2, SSR1, ST3GAL4, ST6GALNAC3, STAT3, STAT5A, STK11, STRA6, SUFU, TAGLN, TAS2R9, TBL1X, TCF7L2, TERT, TET2, TFRC, TG, TGFB1, TGFBR1, TGIF1, THBD,
TIMP1, TIMP3, TLE1, TLR2, TLR4, TNF, TPH1, TPO, TRG, TRIM8, TRIM9, TRIP11, TRPC3, TRPM6, TSPAN31, TSPAN8, TSPO, TTN, TXN, TXNIP, UBE2E2, UBE2Z, UBR5, UNC5B, USE1,
UTS2, UTS2B, VANGL1, VASH1, VCAM1, VDR, VEGFA, VIP, VIPR1, VIPR2, VIT, VPREB1, VPS26A, VTN, WFS1, ZGLP1, ZIC2, ZNF236

Set: Gestational Diabetes
Link: https://www.disgenet.org/browser/0/1/0/C2932666
